Organism: Homo sapiens
Source: Harmonizome dataset DisGeNET Gene-Disease Associations
Set type: disease
Association: gene-disease associations curated from genetic association studies
Measurement: genetic association by data aggregation from genome-wide association and other genetic association studies

Genes (2533):
ALOX15, ARMC8, PTTG1, ERBB4, PTPRM, ADIPOR1, SLCO1B3, NANOGP8, ROCK2, ST14, ULBP2, NUDT1, PFKFB3, AIM2, GLS2, HNRNPA1, ALDH1A1, SNAI2, XPC, CEACAM5, RNASE3, PBK, HOXA5, ASL, TCIM,
DDR2, ERCC6, ATF3, TRRAP, TP53INP1, PHLDB2, USP17L2, RPIA, APIP, NIBAN2, RARRES1, SLC17A5, GORASP1, ABI3, TXNRD1, FUT2, CARD10, ERN1, CASP7, IRS1, NTN1, CREM, MAP3K11, CLDN1, FBXW4,
LPAR2, CACNB1, PRKCA, PKP2, TNFRSF25, TNS4, SLC1A2, TOP1, EPHB1, ANO1, EPHA3, PIK3CD, PAX2, AIFM1, RPS6KA3, CDK8, CRY2, VPS41, BCL2L11, ZHX2, NR3C1, BAG3, LCK, CUEDC2, CRP,
IGF1, IL1R2, SUGP1, IKBKB, ENPP3, CTNNA1, CTH, PRSS22, SPTAN1, CHEK1, BATF3, FADD, PPARA, RASA2, GREM1, MMP7, LOXL2, LPIN1, GNB5, ABCA1, RHOC, LDHA, DGKE, CDK9, CDK5RAP3,
TDRD6, GH1, TGFBR2, CSF1, TRIM27, FGF9, HSF1, ATP2A3, SOD2, AIMP2, SETD2, MUC15, HOXA6, XRCC5, SELENOP, IL22RA2, BIRC7, CCL2, BMP1, CCL21, FBXL20, FANCM, MYO1A, TAS2R16, SPN,
AKAP3, PHF5A, STAT4, UGT1A1, RAB22A, SLC10A2, CYB5R1, MAP2K2, COL11A2, CLCN4, TNFSF9, HAND1, PDCD4, BACH1, RETREG1, ATIC, RUVBL1, SMARCA1, P4HB, FOXO3, SDC1, P2RX5, MUC2, SYNJ2, PDLIM4,
B3GNT6, HAVCR1, AMOTL2, SMG1, ROS1, PRSS1, METAP1D, TRPM7, XIAP, CCDC66, RUNX1, CRKL, KLF4, PROX1, PIAS4, TYRP1, SOCS3, HOXA4, ADRA2B, NOP2, IL9, DPYSL2, IDO1, MUC16, USP19,
PBRM1, SUZ12, SGO1, SFRP1, ZKSCAN3, MT-CO3, TNKS, NKAP, NR1I2, IL1B, KRT20, AICDA, TNFRSF9, EEF2K, CEACAM3, CA8, MAPK12, ISM1, CASP6, EPHB6, HSPA5, GCNT3, KISS1, ERBB2, PRAP1,
CDHR5, WWTR1, FCGR3A, CSE1L, CDO1, XRCC2, CUL4A, FBLN1, DSC3, NCAPH, SATB1, RIOK1, TBX5, HSD17B7, SLK, TKTL1, GDF15, ADA, TEKT5, IL1A, DAPK2, DNLZ, GUSB, RB1, CLDN3,
HYAL2, CRMP1, CXCR6, TMEFF2, STAT1, CD40LG, IL2, PATZ1, RSF1, NEO1, KDM5C, POLD3, TRPC5, PLB1, CBX5, G3BP1, CTSE, NRSN1, ADIPOQ, TRIM72, CTBS, APC2, LIMD2, KISS1R, UBR5,
GFER, FOXJ1, MST1R, SPP1, MAP4K1, CD274, TMEM147, UGT1A7, GLRX3, XRCC6, CASZ1, RSPO2, RAG2, PIN1, SHCBP1, AQP1, TUBA4B, ADORA2B, YES1, KLK14, AMHR2, BUB1, IFITM2, PTGES, IMMP2L,
RPS20, OTUB1, LPA, TNFAIP8, RITA1, CES2, H4C14, D2HGDH, TIMELESS, ZNF331, TFPI, RAD17, CCAR1, UGT1A6, PTK2, DSG2, DLX4, RTKN2, PIM3, NGF, RBFOX2, RAB25, HIPK2, HNRNPU, PLA2G15,
FZD7, PKM, TTC22, SIGLEC7, PRDX1, S100A4, LTBP3, SERPINB3, BRINP1, ZFP91, MARCKSL1, ENTPD5, CHEK2, MRPL3, LRP1B, RBM3, ATP2A2, TSC2, RPN2, DUOX2, CDX1, SDAD1, HDAC6, SDF4, ARSA,
PCBD2, STX1A, ANP32B, GRK3, KRAS, TFEB, MAP2K6, SULT1A1, ZNRD2, ACAD8, SRGN, MDK, ITGA5, DLD, HMOX1, CRYGC, CARD8, MORC2, MYBPC3, MTRR, TWIST1, NRP2, PRF1, PREP, TCF4,
HES1, AGL, PADI2, MLKL, HMMR, AKT1, IQGAP1, FBXO39, FSCN1, ALOX5, ABCB5, NPRL2, PPA1, MRPL36, USP10, PRMT8, ADCY9, CBS, NAPEPLD, TGFB1, TXN, LEP, TIMP1, SPRY2, TCF7L2,
RDX, ACTL6A, SAMHD1, C1QBP, CDK1, RPLP1, PIP5K1A, MEST, CSF2, OPN1SW, SEA, H4C1, NME4, FHL2, MRC1, SOX30, SSBP1, PKHD1, NANOG, ABCG2, USE1, FAM3B, CYP3A4, ANKRD36B, CPSF4,
NME1-NME2, PEG3, BMP4, PHGR1, SIRT3, CALCA, WNT3A, LRRK2, SMYD2, CHRM3, RANBP3, FUT1, B3GALT5, FUT7, GATAD2B, PRKG2, RBM14, EI24, PRPF40A, HCK, DCLK1, PLA2G7, CD151, TRPS1, COL12A1,
CHTF18, RETN, SNAI1, RPLP0, GLI3, C1QL3, TERF2, GPRC5A, CRYZ, PRRT1, PNKP, LGALS9, CRAT, IRF2, NOS1, TFAP2A, SPINK1, COX8A, CDC42, ECM1, RAC1, ALCAM, DPYS, MED25, KDM1A,
CCL5, PAK4, ZMAT3, IRF9, PRDX2, RXRG, RAP1A, TMEM8B, TM4SF5, TSACC, SSTR4, CHMP5, SLC52A1, UCP2, FSD1L, CBLL2, CD226, ATN1, ADAMTS15, SPZ1, UBA52, SNCG, OR7C1, NUP62, HES6,
KRT23, LATS1, CYP2R1, AIMP1, MARCKS, C12orf75, GAST, JARID2, NF2, ADAMTS12, ST6GAL1, SUFU, USP47, ANXA5, CSF3, LOX, IGF2BP2, PPP2R1B, ZNF654, WLS, ST3GAL4, IL17A, RSPO1, PDK1, KAT2B,
TP53RK, CCR1, IGFBP4, SCAF1, ABCC5, SEMA5A, VIM, CIZ1, PLAC8, LGALS7B, LUM, IDUA, LAPTM4B, SLC25A3, CETN1, CDC42BPA, MYCBP, BCAM, LIPC, BAG1, STMN1, COL4A3, NECTIN4, HSPB2, PARP1,
CDH1, IGFBP5, HNF4A, REG3A, NOD2, NR4A1, MATN1, PROKR1, CLCA2, TRERF1, SDCBP, MMUT, AHSA1, KLK6, CST1, NLRP5, CREBBP, LIMK1, HSD11B2, GRHL1, JAK2, SULT2A1, ATXN3, UNC93B1, CD81,
HDAC1, GCLM, NUCB2, INPPL1, PRPF6, USH1C, CYP27B1, ATRNL1, IL23R, IL32, GRAP2, SIAH1, CAT, COPS6, SOX2, HEY2, VASH1, KLK7, CD200R1, VEGFC, HDAC10, FGF3, XRCC3, FN1, CDC25C,
TRAF6, ITGA3, PMEPA1, SREBF1, LRRC32, CXCL1, NOTCH2, SASH1, THAP11, DBF4B, RBM15B, COL1A1, MAPK9, IL33, FDXR, WWOX, GSDME, PTK7, CBLL1, NAMPT, ATG4B, MSI1, TFF1, SYT1, RNF19A,
DHCR24, RASAL1, FEN1, NCOA4, OGA, UHRF1, FZD10, HLA-B, LYPD5, FECH, STEAP4, MFAP5, DSCC1, KITLG, DCAF1, LRRC8A, H4C15, DHX36, DUSP10, ETV4, CTHRC1, MSC, EGF, MAP3K9, MDM4,
IL34, FOXO1, RANBP2, TXNRD2, PXN, ZNF143, CXCR1, PCNA, CCNDBP1, NR3C2, EPHA8, MBL2, SLC66A1, FBN2, UGT1A9, PAWR, PTHLH, MAP3K21, COPS5, CLU, FOXN3, H4C9, LIAT1, FCGRT, GLB1,
SSTR1, RTEL1, HNRNPK, CA13, PTPRG, PCBP4, MSTO1, BMAL2, LTF, TTK, CYP19A1, DNM2, TP73, ALDH1B1, DGUOK, VEGFA, HSPA4, RNF43, PRP4K, SYMPK, TLR6, EZR, ZBTB7A, SOX4, RPS27,
XDH, ABCC3, SPPL3, PDCD1, DBN1, CFLAR, ABCB1, GNAS, AGER, CXCR3, BLNK, GC, MBD4, TACSTD2, RAD51, RAC3, TGFB2, EPCAM, IFNGR1, PPIF, HNRNPC, ELANE, HOXB9, ITGB3, INHA,
REEP5, VDAC2, DACT1, DYRK1B, IFNG, IL15RA, GOLPH3, LEF1, ITPRID2, PHLDB3, ANGPT1, BPHL, ATP5F1E, RPS6KA1, SLC12A5, SIM2, PPARD, HNRNPL, EIF4EBP1, TNFRSF6B, SPHK2, OCTN3, ALDH1A3, GNL3, EDNRA,
MAT2A, MAGT1, PYY, RAB11A, RECK, SLC22A3, CCAR2, BARD1, PPDPF, TMED3, PPP1R12C, FHL1, RCOR1, NTF4, GPX3, PRKAB1, NRIP1, CEACAM1, PIK3CG, PF4, ANPEP, MSRB1, APCDD1, PPP1R13L, CXCL17,
RPE65, HMGCR, VCAM1, DICER1, COL18A1, MAP1LC3B, FOSL2, ART1, CALM2, MAPK8, CCR6, RMDN1, STING1, SLC52A2, RASSF1, CDH11, TNFAIP3, GPX2, TOP1MT, BRCA2, HSPH1, RMDN2, FLT4, GINS3, SYCE1L,
EGLN3, ACTG1, VDAC1, BTG1, ICOS, BMP3, IL27, AXL, TBC1D9, PRM1, REV3L, CCN1, HFE, PPP1R13B, PPL, ZBTB7C, CXCL8, JMJD6, LRP1, SNED1, NOXO1, PDE4B, KLK13, ARC, CCDC88A,
POLD1, GMNN, GPR55, HARS1, CCR7, EP300, PRDM1, MST1, TMIGD2, HIF1A, ZYX, CDH17, IGF2BP1, DTL, SYVN1, MYC, MALL, SRSF5, TP63, JADE3, PPM1D, FOSL1, MYOF, PIM1, HAND2,
CSTB, PDLIM3, RUVBL2, PTGDS, DVL2, DIABLO, CLN3, FLOT1, LIN28A, FUT4, YTHDC2, SPHK1, COL11A1, BRI3, SGPL1, KLF6, SMC3, GDNF, CTSB, SOAT1, SLCO2A1, GNAO1, FABP7, KIT, SERPINF1,
CTNNB1, NDC80, NDRG1, LMNB1, MMP25, LNPEP, HSP90B1, OPN1LW, ASAH1, ABCB6, FGF7, SGSM3, PUF60, PIWIL4, KCTD12, CRH, CALM3, IL7, NFATC1, RCHY1, CALD1, YY1, HSPB1, IL23A, SRSF1,
TRAP, ENDOG, NR1H4, SLC2A5, SUV39H1, LIMS1, OBP2A, SFPQ, CLDN2, SOX9, EIF3D, DNAJA3, NEDD8, ENPP7, ADRA1A, CAV2, TYR, TAPBP, DTYMK, AGO1, SLPI, ZNF217, S100A8, NTNG1, HMGCS1,
JAZF1, BGN, PPP1R8, CDKN1A, PTPN12, STARD3, H2AX, MTX1, DEFB104A, PTPN11, SEC14L2, FOSB, FUT3, MSH2, INPP5D, SLC19A3, AVP, RPS6, WNT3, MAD1L1, CBR1, PITX1, DDX53, PARG, PDLIM5,
WNT6, NDUFC2, BGLAP, WAS, PSD3, CALB2, DDA1, LRIG1, COMT, IARS2, LTB4R, TMPRSS11D, RIN1, TNIK, NR4A2, UVRAG, ADCYAP1, CEACAM6, SALL4, NR2F6, KANK2, CAMKMT, MAPK7, KLK2, WDR5,
PLAUR, PTBP1, MAP3K7, NLRP1, GSS, CDKN3, KDM3A, KDM4A, HOXB3, TGM2, STIM2, RAF1, PLCG1, P2RY12, IGFBP3, EBP, FADS1, PRDM2, POMC, PHLPP2, CEP85L, ANTXR1, ANGPTL2, XBP1, CDCP1,
VANGL1, KRT1, OLR1, ICAM1, SGK1, BCAR1, IRS4, CIAPIN1, SCN5A, PIWIL2, PEDS1, SPON2, NDRG2, PRKDC, MT2A, TMEM97, ASRGL1, NME7, IL10, GATD3, TNFRSF1A, FBXL5, CDKN2A, ATM, RPL30,
TLR9, NQO1, OAZ2, CEACAM7, PODXL, CRIPTO3, CHRNA4, F11R, HMGA2, DTD1, KLHL1, NPHS1, RPS6KA6, RBP7, PPOX, SOCS2, STAT5A, RRM2B, CA4, CYP4V2, NAT1, GALNT6, LPAR1, MYLK, RAD50,
ADIPOR2, FABP1, TIPE1, MMP14, PRPF31, CSNK1A1, MACC1, COMMD3-BMI1, CCK, MS4A1, ODC1, SMURF2, ALX3, TPM4, COX5A, CDKN1B, XPA, DKK3, EPHB2, ALX4, PIK3R1, TRIM11, LRIT1, CYB5D2, DYNLL1,
CLCA1, RBP4, ROR1, GPR42, PLA2G2A, SOX17, LOC105371045, USO1, MRE11, ICOSLG, PER3, SCD, DUSP2, ING4, CP, CUL4B, CCN2, TLR3, PDE5A, HNRNPM, MUS81, PMS2, SRPK1, FSTL1, MBD2,
NFKBIA, HSP90AA1, GATA5, TLE5, ASF1A, FOXP3, PCYT1A, GPR35, PRDX3, TFAM, CBX3, PRKG1, TNFRSF10D, DCC, SPAG9, NID1, COL2A1, RHOBTB1, CD40, DPYD, SASS6, WNT2, ZIC1, NCF1, SCGB2A1,
BCHE, PPID, AFDN, GHSR, AXIN1, RNASEH2C, HCAR2, CHAT, CTSD, CBX1, SIVA1, CASR, AZGP1, ING2, ZNF277, RRM1, PLEKHA8, HLTF, KRT18, IL18, MTOR, SLC22A1, FPGS, CASP9, DGKZ,
ANXA10, FOLR1, RPRD1B, DES, MMP11, TMPRSS4, CEP131, SLC7A5, DPEP1, HMGB1, ACSS2, CCR5, MC4R, MOK, MXD1, CSK, BCL2A1, PTK2B, IL24, ENO1, ARG1, RGN, IL1RN, PCYT1B, PLD4,
GUCA2B, CSN2, KLF13, MACROH2A1, MUTYH, NLK, NTS, CNNM4, BDNF, BMI1, CKS1B, CD99, SPINK4, CCNP, CHD7, ITGA4, PEDS1-UBE2V1, RABGEF1, RPS19, AR, RUNX2, PTPA, AKAP10, KLHL27, DNMT3B,
SERTAD1, TKTL2, IFRD1, JAK1, RELN, CREB1, SLC35A2, NSUN5, CD28, VDAC3, RASGRF2, TIA1, PTPRJ, MAZ, CHDH, RXRA, BTK, BAX, TENM4, TENM1, ESM1, EIF4E, IGF2R, TADA2A, SRSF3,
FURIN, NHLRC2, NOC2L, CIT, UCN, CXCL2, NRCAM, PPP1R2C, DEK, PSG2, PSIP1, NWD1, SRPRB, MAGEE1, SLFN12, LGALS1, JAG1, ARNT, YWHAZ, SHMT1, ALPP, VTI1A, TMED2, DKK2, BAP1,
GLI1, PALLD, SOD1, NR0B1, NR5A2, CD276, GPR137, TPM3, EHMT2, EPHA7, MINDY4, MBTPS1, GNRHR, DDX3X, MAPK3, DCK, DPP4, E2F4, SERPINA3, MTHFR, FERMT1, PIGR, ONECUT1, JUND, SND1,
TAGLN, MARCHF2, CTLA4, ASPH, CDC25A, GRPR, REG1A, DSP, SMARCB1, ITGB1, ARHGEF2, CTNND1, AKR1B1, CYP4F3, FTH1, TGFBI, NFKB1, CAV1, SDC4, RPS27A, PGF, MTHFD1, TRPC1, ADAMTS18, RAPH1,
VSTM2A, CD80, PLA2G10, CFHR1, DNM3, NR5A1, OXA1L, VEGFD, CASK, ACE, ARHGEF17, RIGI, TUBB3, EIF3E, ADCYAP1R1, SST, PSD, BBC3, H4C16, NFE2L2, CHM, SLC3A2, SLC2A1, SATB2, IFITM3,
DNMT1, SHC1, SNX9, PLD2, CRHR2, REN, IGFBP7, PROK1, HDAC9, EIF2AK3, EVL, BATF2, WT1, CASP10, IL4I1, ACSL1, IGFBP2, UFD1, HOXB13, NOS2, KRT8, POGLUT1, MED13L, SUMO1, CAD,
FGF2, HMGCS2, ARHGAP17, TAP1, AURKA, ATOH1, HIP1, CASP14, MUC5AC, CLDN4, PTGS1, CKB, LGALS3, CAMP, MMP13, MPZ, CHFR, HOOK2, BRS3, CD82, BCL9, KATNB1, ISYNA1, TRA2B, MSX2,
BCL2L2, IFNA1, HAS3, KEAP1, SMPD1, LONP1, SLC14A2, GZMB, TPT1, BIN1, EDN1, HLA-G, ABHD5, MVP, IFI27, DIXDC1, LOC102724560, KCMF1, PPP1R9B, USP4, AMPD3, RAD51B, CEMIP, NIT2, HAPLN1,
BACE2, CYP1A1, ID1, PLAT, GABPA, AGO2, JAG2, SENP1, AKAP4, HNRNPF, SNRK, SLC29A2, VPS39, MPST, PTGIS, CRIP1, PSMA7, CNIH4, PTH, GPLD1, IL1R1, FZD5, MAP3K10, HCRT, CDK5,
MMP1, TFF2, NEMF, MED12, NRAS, CYP7A1, ACVR2A, CHPT1, GHR, PTGER3, PLA2G4A, TXNIP, GSTT1, MARK2, SLC22A5, ACKR3, CMPK1, CXCL3, UTRN, RHOA, MRTFA, A2M, GSTK1, GALNT4, CAMTA2,
GLTP, PPM1H, AGT, TNC, RPSA, SCRN1, IL22RA1, ERCC1, PTP4A3, ELK1, PPARGC1A, RRM2, KPNA2, QRSL1, PSMB6, MIF, CYFIP2, TYRO3, CDK14, PTPN6, CORO2A, GPA33, ORAI1, SP1, CALM1,
CYP2D6, MBP, MICA, TNFRSF10B, KDR, OLFM4, NEK8, DNM1L, PTK6, HNF1A, PAK1, MAP3K8, NOX5, IL2RG, NELL2, KLF2, ESR2, ADNP, LPAR3, REG4, VCAN, XPO1, BCL10, MPO, USP6,
RGS19, HCAR1, BMP2, BUB1B, PSMG1, EPHA1, SMAD7, ADAM10, PTOV1, LGALS4, EGFR, XPR1, IL4R, CXCR5, IL22, ALB, KLRC4-KLRK1, PCLAF, MMRN1, CDKN2B, NTRK2, SAT1, EDN3, DACT2, CASP3,
CLEC4D, STAT3, H4C11, MS4A12, USP54, TCERG1L, MKNK1, RPS6KB1, STT3A, EGLN1, PCSK9, FAP, MUC13, STAT2, LIG4, PPP1R11, SELE, TRIM25, IMMP1L, KHDRBS1, MB, CCR8, SEMA3F, KLRK1, GAPDH,
HSPG2, MDM2, NFKB2, AREG, ACSBG1, CEBPA, APEX1, NLRX1, TRIM21, SMOC2, PADI3, ISG15, CCNE2, LDLR, MYL2, DENR, LCN2, TIPE2, PRMT1, TOB1, ADH1C, TGFBR3, KCND3, GPC1, MAX,
FLT3LG, TRIM23, IL15, SOX10, PRSS55, LYPD4, AQP5, TIMM8A, SGK3, FMO5, AATF, RPS29, HPRT1, CD44, MTMR3, PPBP, RPL29, TUBB4B, YBX1, IRX5, PKN2, CYP7B1, SARS1, HHIP, RGCC,
H4C8, SIRT1, BHLHE40, ACR, B2M, PSME3, PDK4, PLK4, DKK1, VIPR1, MS4A8, TICAM2, RTKN, UNC5C, ZEB1, RIOX2, CD9, TRPM6, MUL1, WDR20, CA9, CCNL2, CXCR4, CIP2A, FGF4,
EIF3C, DDIT3, MT1F, UBE2V1, TP53I3, FGFR4, GCNT2, PLA2G2D, DCTN4, CADM1, ALDH2, MIEN1, SCO2, GUCA2A, DHDDS, CRB3, NFE2L3, RBBP4, TCHP, PAK6, BMPR1A, CCT4, BECN1, FOXK1, CRIPTO,
ASPRV1, SAA1, NUF2, CD36, SLC16A12, RASSF7, SAA2, LGALS7, CABLES1, CBX8, UNG, CHAF1A, FFAR2, IL18BP, APP, MT-CO1, BMPR2, CNR1, SRSF6, RSPO3, KCNQ1, MAP6, PRKAA2, INO80, GSTP1,
CEACAM4, CSRP1, TIMP2, VTA1, MFAP1, PTPRU, TEK, TPMT, E2F1, SRC, SOX12, HNRNPLL, AMACR, IL4, LYPD8, TUSC3, NPM1, TGFB3, PVR, TMEM208, MRPL41, TNFSF12, FPR3, GABRA1, CCNB1,
EPS8, ELAVL2, HLA-E, GNAI2, UQCRFS1, KIF22, TNFSF10, CLIC1, PTGER4, RAD54B, TMSB15B, ACACA, DDHD1, EIF3B, FGFR2, HSPA1A, HAVCR2, MAP2K7, STK11, RPS6KA2, RMC1, GLO1, PEAK1, PA2G4, EIF5A,
TERT, MUC3A, CACYBP, NRDC, RENBP, KIF2C, FMOD, INPP4B, THBS1, MYL9, PNP, CXCL14, REEP6, ATAT1, SNX1, CXCL10, ROCK1, CBX7, TNFSF14, SLC12A9, F7, G6PD, CALML3, CXXC4, IL6,
NME6, MECOM, PGGT1B, CYSLTR2, CYP1A2, TNFRSF17, EPX, ALDH3A1, LRPPRC, IMPA1, MTM1, IL6ST, ABCE1, ABL1, PRODH, NGFR, MAK16, AHRR, PRKCZ, NPDC1, POLE, MT-CO2, IRAK2, MYEOV, PRRX2,
CRISP2, EPHA2, EPO, CCNC, DOK1, PDCD6, MCM2, DVL1, SELL, PES1, SYK, ADA2, SLC2A2, ST7, TRIM15, USP14, SYBU, TIAM1, ME1, TOP2A, SMAD2, BSG, APOA1, VSIR, NAT10,
INSIG2, JAK3, EIF4B, TNFRSF8, PHF14, CCNH, HCFC1, HSPA8, CCL17, VPS37A, CYP2A6, NOX4, CTSZ, CMPK2, INHBA, MUC4, ETS1, ZNF148, H4C6, HDC, DLL4, HTN3, HDAC3, CHKA, PTPN1,
POU2AF3, RPL28, JUN, SRPK2, ITGB4, UBD, RIPK3, RBBP6, PIK3CB, NHERF2, PTGS2, TLR5, FGF18, RAC2, RAG1, LILRB1, ITGB8, BCL2L1, CALR, LAT2, RAD21, CSNK2A1, BCL2, FBXW7, PPARG,
FUT6, REM1, NUAK1, AHCY, MYB, TNFSF15, JUNB, IRF1, KCNA5, RHBDF1, PAF1, TNF, ARHGEF1, FH, FXN, ESR1, POLB, FOXM1, TMED7-TICAM2, GLS, ADAM17, GPX1, SLC25A37, TIMP3, MMP3,
ITGA2, NOB1, RBM14-RBM4, PGK1, PIK3R2, FKBP14, SKP2, XCR1, MGLL, GAN, ELAVL1, BCL2L12, SIRT2, RAN, EIF3M, TPM2, TP53, MSH6, GSTM1, NTSR1, PAG1, HEY1, CUL1, IGF1R, SMAD3,
RFC2, RBM38, CDHR2, CRK, GUCY2C, HECW2, SLCO6A1, MTDH, TNFSF13, COL1A2, CASP8, DST, CTAGE1, SRF, HNRNPDL, HPSE, CDK6, MSI2, DLC1, DIAPH1, IHH, MET, MSH3, MTARC2, TET1,
ACLY, SAMD9, CCND2, RYR3, HOXC13, F3, TBPL1, RPS18, FGF19, INSL5, NR1H2, TNFRSF11B, SP4, MCL1, LGALS3BP, EME1, CDH13, NAA25, QTGAL, XAF1, PPARGC1B, SLC7A1, ZEB2, GRP, IFNA13,
DUSP1, PRDX5, SCAF11, YPEL3, MUC17, TAS2R14, CARD9, OGG1, CXCL13, VWA2, TRPV6, TERF2IP, BRCA1, ITIH5, POPDC1, CPOX, IL17D, L1CAM, WNK1, EPHB4, PDGFRA, H4C5, EDN2, HOXA3, LIMS3,
CYP2W1, RUNX1T1, NME9, CD160, SFN, FSHR, XRCC1, PRKAR1A, ZNF91, TPX2, POTEF, MIXL1, PTEN, EPHX1, PRC1, AHR, USF1, FPR2, CCDC80, GATA4, MXI1, TRAPPC9, ZBTB33, CLEC3B, NOTCH3,
SLC5A8, LEPR, KAT5, SLC4A2, CCNA2, GCG, CYSLTR1, BAMBI, NME1, BRD4, CXCL6, CD24, OSM, TMED9, ANGPTL4, ITGAX, PHF20, COMP, GAL, MUC1, RASA1, DDX17, C5AR1, PROKR2, LGALS12,
SMR3B, PTPN22, FGFR3, AKT2, PLAAT4, FAS, FLI1, CITED2, PLA2G3, FOS, TMSB4X, ARID3A, RBMS3, C2orf68, PAK5, HLA-A, AKR1B10, CAPN10, GALR2, CD248, TMED7, USP22, NAT2, LRG1, UBE2C,
HPGDS, STARD13, GSTT2, ACAT1, IFT38, B4GALNT3, H4C12, NOTCH1, EYA4, NF1, KARS1, CCR4, BNIP3, NPTX1, TYK2, SFRP4, NUCLEOLIN, AXIN2, CKAP4, RMDN3, S100A9, GADD45A, MAP2K1, ROBO3, LDHB,
ARHGAP24, RECQL5, C1GALT1, CASP2, VDR, EGR3, DEFB104B, NR2C2, H4C13, SMARCA4, RALBP1, NEK4, RACK1, KRIT1, IL17F, MAP3K20, ATF6, SLC23A2, ARB2A, LBP, MIP, ATG3, FGF1, PRKCB, TXNDC15,
SMAD4, HLA-DOA, OSMR, RPL15, MAD2L2, CCKBR, HK2, COL4A6, BTF3, TPPP, PALD1, PML, DKK4, NME2, TLR4, HOXA9, CTCFL, DLL1, LBR, MMP2, MAEL, PARK7, GJB1, ALDH7A1, ANXA6,
SLC44A1, H4C2, FSD1, NHERF1, ITGAM, GEMIN2, PSMD10, ARHGEF7, FASLG, JAM2, FEM1B, VIP, TMEM132D, TUG1, GADD45B, LMTK2, LGR6, LSR, TM7SF2, RPL3, POLDIP2, DRG1, ERBB3, CHI3L1, TNFRSF1B,
DEFB103B, ANG, IGSF1, PIK3C3, MAP3K5, MGMT, DEFB4B, USP7, CCL27, PCBD1, CLDN7, TDG, ALKBH5, TUBA1B, CHD5, MYOM2, USP46, SELENOF, HSPA1B, SULT1E1, DHCR7, IGF2, WNT5A, H4C4, F2R,
GCLC, CSRP3, BRD8, SELP, TENM3, PER1, DCDC2, LIMS4, CCN4, TMEM69, CD63, CXCL16, TCTN1, GSTM2, HPGD, IDH1, B3GNT7, LMNA, TFPI2, OTUD3, MASTL, TRPV4, BLACAT1, ITGB6, NR0B2,
F2RL3, BIRC6, AFP, WNT11, SERPINB5, CPQ, CSGALNACT1, UCHL5, ANGPT2, CILK1, STAT6, GMDS, ESRRA, DNASE1, CFH, KDM2B, RELA, MYCBP2, SAC3D1, NPSR1, PDLIM7, PAEP, SLC29A1, PIK3CA, FANCB,
GDE1, PAM, POU2F1, EFNA1, CALU, ARHGEF5, EGR1, NT5C, TYMS, PDIK1L, EEF1A1, GSK3B, CDX2, MTA1, SRPX2, CISH, MTR, RPL37, ATP2C1, EDIL3, SLC5A5, IRF8, SRRM2, SLC2A4, MYDGF,
C10orf143, NAIP, LOC102724023, PHF21B, CHGA, BRAF, SPTBN1, PRKAA1, ITGA2B, NAA10, HIC1, TLR2, APRT, PHLPP1, TPBG, SLC26A2, ATG5, CDKN1C, ETS2, FOXD3, TYMP, MYD88, DDB2, MSN, SERPINB2,
PDGFRB, AADAC, H4C3, PMP22, CXCL12, S100A6, IL37, ABCC2, AGR2, PRR14, NRP1, TSPAN1, RIPK1, PEX5, KLRG1, JMJD1C, UTS2R, SALL1, TTYH2, ASCL2, F2RL1, CST5, GLP1R, ADH1B, APOE,
PSMD9, FBN1, TMEM37, PSMB8, LIN28B, EMILIN1, DCN, SETBP1, NEU3, FZR1, ATP2B4, ROBO1, POU5F1, DEFB103A, PYROXD1, TSTD1, KCNH2, DDR1, BAAT, MPEG1, DHFR, RRS1, ADM, TFF3, LRATD1,
CIMIP1, L1TD1, GIT1, LIF, DCTN6, SHMT2, COTL1, GTF2H4, CIRBP, CBFA2T2, CDC73, CRISPLD2, DEFB4A, IFNB1, PER2, MIA, CLPTM1L, NLRP6, ATP7A, CCND1, RAB43, SQSTM1, CYP24A1, CLEC4M, CTTN,
GINS1, SEMA4D, CFL1, CHST4, CNN3, VNN1, FHIT, CCDC83, EXOC7, GTF2H1, FOXA2, ARID1A, CXADR, MTAP, CCKAR, HEXB, ACAP2, PPIB, FBP1, LIFR, SLCO1B1, CDK4, FZD1, VHL, SPARC,
NOX1, CHP1, MED15, GSN, CENPI, AURKB, SMUG1, SPRY1, GJA1, MAPK14, PTPN2, MON1B, HGF, TRAF2, ERCC2, SYNE1, HSD17B4, PLS3, GLI2, TGFBR1, SGMS2, ARHGEF28, EFNB2, DPPA4, KDM8,
DESI2, HCRTR1, PIWIL1, TGFA, LNPK, MAD2L1, CFTR, EZH2, NUSAP1, ILK, PLG, RARB, PRKD1, HSPB3, THBS2, DEFB1, MME, AFMID, DDX5, CDK2, CXCR2, TKT, DLEC1, BRIP1, MAP2K5,
MCC, GRM3, MMP9, ASCC1, SERPINE1, DSTN, REG1B, IL21, PRRT2, ADAMTSL3, KIF2A, MAPK6, LLGL1, TFG, ACTB, CYP2E1, MACROD2, IRS2, CCL18, CNDP2, TSPAN8, RNF14, SLC2A3, HGS, LGR5,
IRF3, FFAR1, STRA6, PTPRT, APOBEC1, EIF3G, HMGA1, NFATC2, ABCC1, ST6GALNAC1, KL, HDAC2, NEUROD1, APC, RUNX3, MAPK1, KLF5, PECAM1, POSTN, ADAM9, PNPLA2, GCGR, AHSG, VCL, PLA2G1B,
FKBP4, PROM1, HM13, ST13, ARPC2, SMURF1, SPDEF, LYNX1, KMT2B, ANOS1, CD4, S100B, SDC2, DGKB, MLH1, MAPT, ZFP36, SLC3A1, ACSL4, KDM4B, SLC2A4RG, CORO1A, NLRP12, GSTO1, HSFY2,
LIMS2, STAT5B, FASN, MUC3B, PRMT5, BIRC3, NTRK1, RPS24, ZNF410, EPAS1, BMP7, PBX3, PTPN13, PRKAG2, ACCS, HOXD10, TAFAZZIN, PNO1, DECR1, GATA6, YAP1, PTN, DAG1, TET2, WIF1,
PLK1, PLAU, PLAA, HSPD1, ERVW-1, TCF7, VWF, SIRT6, PRKN, WNT1, ORC6, HLA-C, BHLHE22, UGT2B17, ALPG, HRAS, SARS2, B3GNT8, SH3PXD2B, PTPN3, GPI, RAPGEF5, STK3, NAA40, HPS5,
TNFRSF10A, FTO, FLT1, DAPK1, RET, FGF20, TNS2, BBS2

Gene set: Colon Carcinoma
A colon cancer that has_material_basis_in abnormally proliferating cells derives_from epithelial cells. (Human Disease Ontology, DOID_1520)
Link: https://www.disgenet.org/browser/0/1/0/C0699790
